metabolic dysfunction-associated steatohepatitis
Rattus norvegicus, Alliance of Genome Resources disease annotations

A metabolic dysfunction-associated steatotic liver disease characterized by the presence of inflammation with hepatocyte injury such as ballooning, with or without fibrosis.

Identifier: DOID:0080547
Synonyms: MASH; NASH; non-alcoholic steatohepatitis; nonalcoholic steatohepatitis
Parent terms: is a metabolic dysfunction-associated steatotic liver disease
Evidence codes: IAGP association of genotype and phenotype; IEA electronic annotation; IEP expression pattern

Associated genes (64):
- Nfkb1 (nuclear factor kappa B subunit 1): marker, IEP PMID:30038487
- Cxcl10 (C-X-C motif chemokine ligand 10): marker via orthology, IEA based on CXCL10 (Hsa)
- Tlr4 (toll-like receptor 4): marker, IEP PMID:18302012
- Smad4 (SMAD family member 4): marker via orthology, IEA based on SMAD4 (Hsa)
- Srebf1 (sterol regulatory element binding transcription factor 1): marker, IEP PMID:30038487; IEP PMID:28458350
- Nfe2l2 (NFE2 like bZIP transcription factor 2): marker, IEP PMID:25385666
- Atg5 (autophagy related 5): marker, IEP PMID:34052187
- Htr2b (5-hydroxytryptamine receptor 2B): implicated via orthology, IEA based on HTR2B (Hsa)
- Nr1h4 (nuclear receptor subfamily 1, group H, member 4): marker, IEP PMID:30038487 | marker via orthology, IEA based on NR1H4 (Hsa)
- Sod2 (superoxide dismutase 2): implicated via orthology, IEA based on SOD2 (Hsa) | marker, IEP PMID:20606728
- Ubd (ubiquitin like modifier D): marker via orthology, IEA based on UBD (Hsa)
- Amfr (autocrine motility factor receptor): implicated via orthology, IEA based on Amfr (Mmu)
- Apoa1 (apolipoprotein A1): implicated via orthology, IEA based on APOA1 (Hsa) | marker, IEP PMID:30187493
- Gpbar1 (G protein-coupled bile acid receptor 1): marker, IEP PMID:30038487
- Mir222 (microRNA 222): marker via orthology, IEA based on MIR222 (Hsa)
- Pink1 (PTEN induced kinase 1): marker, IEP PMID:34052187
- Vwf (von Willebrand factor): marker via orthology, IEA based on VWF (Hsa)
- Icam1 (intercellular adhesion molecule 1): marker via orthology, IEA based on ICAM1 (Hsa)
- Atg7 (autophagy related 7): marker, IEP PMID:34052187
- Ccl2 (C-C motif chemokine ligand 2): marker via orthology, IEA based on CCL2 (Hsa) | marker, IEP PMID:20606728
- Cpt1a (carnitine palmitoyltransferase 1A): marker, IEP PMID:28458350
- Ripk3 (receptor-interacting serine-threonine kinase 3): marker via orthology, IEA based on RIPK3 (Hsa)
- Sphk2 (sphingosine kinase 2): implicated via orthology, IEA based on sphk2 (Dre)
- Serpinf1 (serpin family F member 1): implicated via orthology, IEA based on SERPINF1 (Hsa)
- Krt18 (keratin 18): implicated via orthology, IEA based on Krt18 (Mmu) | marker via orthology, IEA based on KRT18 (Hsa) | marker, IEP PMID:24071521
- Tnf (tumor necrosis factor): marker, IEP PMID:20606728
- Lbp (lipopolysaccharide binding protein): marker, IEP PMID:18302012
- Nox4 (NADPH oxidase 4): marker, IEP PMID:20606728
- Lepr (leptin receptor): implicated, IAGP PMID:20606728 | implicated via orthology, IEA based on LEPR (Hsa)
- Mc4r (melanocortin 4 receptor): implicated via orthology, IEA based on Mc4r (Mmu)
- Birc3 (baculoviral IAP repeat-containing 3): marker via orthology, IEA based on BIRC3 (Hsa)
- Sod1 (superoxide dismutase 1): marker, IEP PMID:20606728
- Scd (stearoyl-CoA desaturase): marker, IEP PMID:28458350
- Ccl12 (C-C motif chemokine ligand 12): marker via orthology, IEA based on CCL2 (Hsa)
- Bnip3l (BCL2 interacting protein 3 like): marker, IEP PMID:34052187
- Irf5 (interferon regulatory factor 5): marker via orthology, IEA based on IRF5 (Hsa)
- Kif12 (kinesin family member 12): implicated via orthology, IEA based on Kif12 (Mmu)
- Adipor2 (adiponectin receptor 2): marker, IEP PMID:30131158; IEP PMID:20965162; IEP PMID:20606728
- Cyp27a1 (cytochrome P450, family 27, subfamily a, polypeptide 1): marker via orthology, IEA based on CYP27A1 (Hsa)
- Mlxipl (MLX interacting protein-like): marker, IEP PMID:28458350
- Ccl5 (C-C motif chemokine ligand 5): marker via orthology, IEA based on CCL5 (Hsa)
- Acaca (acetyl-CoA carboxylase alpha): marker, IEP PMID:28458350
- Nos2 (nitric oxide synthase 2): marker, IEP PMID:18302012
- Cldn1 (claudin 1): marker via orthology, IEA based on CLDN1 (Hsa) | marker, IEP PMID:31189495
- Acer3 (alkaline ceramidase 3): marker via orthology, IEA based on ACER3 (Hsa)
- Mir21 (microRNA 21): marker via orthology, IEA based on MIR21 (Hsa)
- Adra2a (adrenoceptor alpha 2A): marker via orthology, IEA based on ADRA2A (Hsa)
- Timp1 (TIMP metallopeptidase inhibitor 1): marker, IEP PMID:33315911
- Chit1 (chitinase 1): marker, IEP PMID:40510344
- Prkn (parkin RBR E3 ubiquitin protein ligase): marker, IEP PMID:34052187
- Cyp7a1 (cytochrome P450 family 7 subfamily A member 1): marker via orthology, IEA based on CYP7A1 (Hsa) | marker, IEP PMID:30038487
- Ulk1 (unc-51 like autophagy activating kinase 1): marker, IEP PMID:34052187
- Hspa5 (heat shock protein family A (Hsp70) member 5): marker, IEP PMID:28951310
- Azgp1 (alpha-2-glycoprotein 1, zinc-binding): marker, IEP PMID:29608898
- Mir223 (microRNA 223): marker via orthology, IEA based on MIR223 (Hsa)
- Il6 (interleukin 6): marker, IEP PMID:31861497 | implicated via orthology, IEA based on IL6 (Hsa)
- Mir221 (microRNA 221): marker via orthology, IEA based on MIR221 (Hsa)
- Il10 (interleukin 10): implicated via orthology, IEA based on IL10 (Hsa) | marker, IEP PMID:31861497
- Cd68 (Cd68 molecule): marker via orthology, IEA based on CD68 (Hsa) | marker, IEP PMID:28951310
- Pdgfrb (platelet derived growth factor receptor beta): marker, IEP PMID:33315911
- Col1a1 (collagen type I alpha 1 chain): marker, IEP PMID:33315911
- Pck1 (phosphoenolpyruvate carboxykinase 1): marker, IEP PMID:30038487
- Nwd1 (NACHT and WD repeat domain containing 1): implicated via orthology, IEA based on Nwd1 (Mmu)
- Atg12 (autophagy related 12): marker, IEP PMID:34052187
